Organism: Caenorhabditis elegans
Source: WormEnrichr library Coexpression Predicted GO Biological Process 2018
Set type: genes predicted for the term from their co-expression with genes already linked to it

Genes (200):
nca-2, rig-6, ptl-1, pry-1, sem-4, ptp-3, dop-5, sad-1, unc-16, ace-1, unc-49, ldb-1, unc-41, kin-29, ccb-1, pde-6, unc-73, snf-11, madd-2, F43B10.1, cdk-14, lgc-50, zoo-1, tom-1, aat-5,
tmc-1, eef-1A.2, dpy-23, mig-15, lrch-1, egl-10, lgc-39, jmjd-3.1, sup-12, svh-5, trk-1, let-756, unc-18, sup-37, lin-14, exc-5, unc-9, jph-1, gpcp-1, unc-83, acy-1, marc-5, dre-1, plc-1, mlk-1,
syg-1, feh-1, apa-2, mec-1, lat-2, dep-1, jnk-1, gon-1, dgk-1, grh-1, jac-1, madf-9, F10E7.9, bar-1, C24A8.6, atgp-1, dyn-1, unc-79, soc-2, M03C11.1, unc-13, unc-68, twk-8, shn-1, gbb-1,
pat-12, hlh-30, vab-19, set-30, pdfr-1, cca-1, B0198.3, tag-180, deb-1, kcc-2, mrp-2, ZC190.4, camt-1, unc-7, daf-12, cdka-1, unc-51, unc-105, egl-44, ceh-18, tub-2, frm-3, myrf-2, lin-59, lad-2,
klc-2, kin-36, pde-1, egl-8, unc-104, syd-1, lin-2, trp-2, olrn-1, acy-3, kin-1, ida-1, nhl-1, dlk-1, acr-8, unc-36, rbf-1, unc-14, hlb-1, dys-1, uig-1, unc-31, rrc-1, sma-9, magi-1,
tpa-1, egl-15, tax-6, rbc-1, egl-2, pat-2, unc-43, saeg-1, mapk-15, gap-1, cpna-5, gcy-22, unc-2, toca-1, clip-1, kin-2, slo-1, stn-1, twk-39, unc-58, blmp-1, che-3, zag-1, zfp-1, syg-2,
unc-44, ckr-2, kin-20, unc-77, grk-2, plx-2, pde-4, dyc-1, unc-80, F21D12.3, qui-1, abts-3, exc-7, unc-53, eps-8, rgl-1, gpa-7, hif-1, gar-2, slo-2, zfh-2, lin-17, rpm-1, unc-64, daf-5,
daf-3, ace-2, mgl-2, gid-2, unc-70, nlg-1, egl-19, nep-2, cfi-1, che-12, hda-4, unc-10, gar-3, unc-103, cst-2, slt-1, mrp-1, lin-18, unc-82, rei-2, aex-3, bug-1, ist-1, spc-1, nhr-3

Gene list: postsynaptic membrane organization (GO:0001941)
